# JEKO1_HAEMATOPOIETIC_AND_LYMPHOID_TISSUE

Organism: Homo sapiens
Source: Harmonizome dataset CCLE Cell Line Proteomics
Set type: cell line
Association: gene-cell line associations by differential expression of genes across cell lines
Measurement: protein expression by mass spectrometry

Mantle Cell Lymphoma cell line (Cancer Cell Line Encyclopedia)

Genes (395):
GNA13 VPS39 YPEL5 YDJC PAM ERMP1 CD99L2 BCCIP TBC1D1 ARHGAP18 IL1RN ARF4 MRPS27 RAPH1 PLK1 SLFN5 GABPA GLA VAMP3 LTN1 AGO4 CAMKK1 TRIM56 PLGRKT CHD2
ARL13B DHRSX LLGL2 VPS26A CHAF1B WDR3 VPS16 NSDHL MMS22L ARPC2 EXOC2 MDK MTO1 P4HA2 NUDT14 PTDSS2 GDAP2 SACM1L NT5C2 HGFAC NR2C1 CD46 KRT7 RAB10 SLC52A1
BMS1 ARL8B SNX12 TARS2 CDS2 ARIH1 C2CD3 CNOT10 PRDX1 ZBTB1 ANXA13 SLC5A6 SAP30L MARVELD2 DHX33 RRAGC TPM1 GALNT5 IGF2BP3 SPATA20 PIK3C3 PCBP1 IDH3G WDR4 HSPA4L
ATL3 EP400P1 CBR4 PRORP PHLDA2 TMEM214 SHMT2 SPRYD4 MIPEP RRAS FHL2 CNOT9 WDR74 CARD10 PREB MAN1A2 CLCC1 NTHL1 BAK1 MMP2 TBL2 KRT76 ADK MDH2 OTUD3
BCL9L FOXRED2 LENG8 RHBDF1 FUNDC2 SCAMP1 UGT1A6 TNRC6C MED14 INTS6 AARS2 NUP50 PRPF39 NOP14 PBRM1 TGFB1 MFN2 LRSAM1 SERPINB3 SNTB2 VASP DHX34 SPPL2B SEC13 SHTN1
MEIS1 HTT SLC33A1 HINT1 CC2D1B BROX CD9 EPHA2 EIF4G3 NIBAN2 FMNL2 EMC6 NIN TAP1 PCNA FCHSD1 MAGEA8 EPS8L2 BLVRA SOD1 ENAH ANAPC11 NEO1 BGN SORBS3
CNTN1 KLHL7 PSMB3 RAB13 L3HYPDH RUSF1 MAN1B1 ST7 GLS S100P HSPA12A THUMPD3 PCDHGC3 PLS1 COLEC12 SUDS3 MRPL9 JUP DHX36 PSMD13 NDUFC1 CDC42EP4 NUP188 SEC61A1 SYVN1
ANKRD28 BOP1 RAB33B ARRB2 EIF3M HELLS TSR1 LGALS8 TOR1AIP2 P2RX4 PPM1F RPS9 MVP ANXA2 PHIP MRPS10 ICMT MARK1 KLHL36 MRPL19 FKBP5 HLA-C ATG16L1 ABHD17B MFN1
NOA1 BAX PEX6 GLB1 P3H2 C1orf226 SUV39H2 RHOT2 GON7 VIRMA RAB11B SRC CST3 PGRMC2 USP42 POC1B-GALNT4 RUFY2 EPHB4 CAPZB ARHGAP45 SPTBN4 AP2S1 UVRAG TNPO3 IFIH1
NCALD GPX8 VAPA NEDD4L NGDN COQ6 ATF3 CMTR1 SMARCC2 LEMD3 MRPL3 TBCE APTX PFDN1 FAM120B CADM1 PRKAA1 DNAL4 AKAP5 PKP4 AGPS SEMA3A CAST TWF1 BCAP29
ERGIC3 HEATR3 HNRNPH1 MCCC1 PRDM16 UGCG STT3B CCNH PIGT PDHX CXCR4 TRERF1 FARSA GPN1 IMPDH2 COA4 WDR45B HSP90AA1 SRP72 RAB5B TMCO1 GBA2 NEBL SF3B2 PARP2
PSMD4 ABCF3 KNTC1 FAM114A2 RCOR2 ITGAV XPC EPB41L2 HMGCS1 PDCD6IP IMPA1 OXA1L ANXA7 OPLAH RNF13 RRAGD RAB3B GLCE PDCL CDH4 SDF2L1 SH3GLB2 YAP1 ATAD3C GSTZ1
KPNA4 VSIG10 SLC38A10 CDC42BPA CACYBP GOLM1 HTATIP2 MED29 MTIF2 TXN2 ADAMTS1 CASP2 CARD16 MPDZ LIPT2 BAG3 MGAT1 NDRG2 KIDINS220 GSTCD PTPN1 ENSA BIN2 MRPS2 XTBD1
RAB14 TBC1D17 ATP1A1 SRPRB OCIAD2 LUZP1 SEH1L OCRL PSMB4 RBM15 PUS7 CTDSPL METTL13 PLA2G15 EZH2 DDX3X EMG1 HDGF TECR COL7A1 OAT VPS50 SLC20A1 FASTKD2 LGALSL
ETNK1 AHCTF1 AP2M1 SEPTIN10 PLEKHF1 CRYZ ANXA4 SDCBP2 ARPC5L LRRC8A TMEM43 PRKAR2A GAPDH ATPAF1 GPX3 PRPF31 MSN PIEZO2 TMED5 UTP4 SMC5 HMGB2 CDR2 PGD FRK
WASHC4 NELL1 ATAD1 MMGT1 MCEE FN1 YTHDC2 PRKAG1 FUBP1 ABCD4 ITGA2 GNAI1 CYB561 FIP1L1 AAAS TTI2 RHOD ARID4B IFFO1 NUMB

Link: https://depmap.org/portal/cell_line/JEKO1_HAEMATOPOIETIC_AND_LYMPHOID_TISSUE
